# glycerophospholipid catabolic process

Organism: Bos taurus
Source: Gene Ontology annotations
Aspect: biological process
Evidence codes: IBA biological aspect of ancestor; IEA electronic annotation

The chemical reactions and pathways resulting in the breakdown of glycerophospholipids, any derivative of glycerophosphate that contains at least one O-acyl, O-alkyl, or O-alkenyl group attached to the glycerol residue.

Genes annotated directly (2):
- PLA2G4D (phospholipase A2 group IVD): involved in, IBA; IEA
- PLA2G4B (phospholipase A2, group IVB (cytosolic)): involved in, IBA; IEA

Genes annotated directly: involved in, IBA (4):
SMPD4 PLA2G4A PLA2G4F GDPD3

Further genes annotated to more specific terms (8):
ABHD12, ABHD12B, ABHD16A, ENPP2, PLA2G15, PLA2G7, PNPLA7, SYNJ1

Identifier: GO:0046475
Synonyms: glycerophospholipid breakdown; glycerophospholipid catabolism; glycerophospholipid degradation; phosphoglyceride catabolic process; phosphoglyceride catabolism
Parent terms: is a glycerophospholipid metabolic process; is a phospholipid catabolic process; is a glycerolipid catabolic process
Child terms with annotated genes: phosphatidylserine catabolic process (3); phosphatidylinositol catabolic process (1); phosphatidylglycerol catabolic process (1); phosphatidylcholine catabolic process (6); phosphatidylethanolamine catabolic process (1); platelet activating factor catabolic process (1); 1-phosphatidyl-1D-myo-inositol 4,5-bisphosphate catabolic process (1)
